Organism: Drosophila melanogaster
Source: Alliance of Genome Resources disease annotations
Evidence codes: IEA electronic annotation

Associated genes (8):
- Hex-t2 (Hexokinase testis 2): implicated via orthology, IEA based on HK1 (Hsa)
- Hex-A (Hexokinase A): implicated via orthology, IEA based on HK1 (Hsa)
- Hex-C (Hexokinase C): implicated via orthology, IEA based on HK1 (Hsa)
- CG7140 (uncharacterized protein): implicated via orthology, IEA based on G6PD (Hsa), ZWF1 (Sce)
- Pgi (Phosphoglucose isomerase): implicated via orthology, IEA based on GPI (Hsa), Gpi1 (Mmu)
- Ak1 (Adenylate kinase 1): implicated via orthology, IEA based on AK1 (Hsa)
- PyK (Pyruvate kinase): implicated via orthology, IEA based on PKLR (Hsa)
- Zw (Zwischenferment): implicated via orthology, IEA based on G6PD (Hsa), ZWF1 (Sce)

Further genes annotated to more specific terms (11):
Gss2, CG2964, Gclc, Gss1, srp, CG7362, glob1, cN-IIIB, Tpi, CG7069, GATAd

Disease: congenital nonspherocytic hemolytic anemia
Any one of a group of congenital hemolytic anemias in which there is no abnormal hemoglobin or spherocytosis and in which there is a defect of glycolysis in the erythrocyte. Common causes include deficiencies in GLUCOSE-6-PHOSPHATE ISOMERASE; PYRUVATE KINASE; and GLUCOSE-6-PHOSPHATE DEHYDROGENASE.
Identifier: DOID:2861
Synonyms: chronic nonspherocytic hemolytic anemia; CNSHA; congenital nonspherocytic hemolytic anaemia; hereditary nonspherocytic hemolytic anaemia; hereditary nonspherocytic hemolytic anemia; HNSHA
Parent terms: is a congenital hemolytic anemia
Child terms with annotated genes: triosephosphate isomerase deficiency (1); congenital nonspherocytic hemolytic anemia 1 (2); congenital nonspherocytic hemolytic anemia 3 (1); congenital nonspherocytic hemolytic anemia 4 (1); congenital nonspherocytic hemolytic anemia 5 (3); congenital nonspherocytic hemolytic anemia 8 (1); congenital nonspherocytic hemolytic anemia 9 (2); congenital nonspherocytic hemolytic anemia 2 (4); Heinz body anemia (1); congenital nonspherocytic hemolytic anemia 7 (1); congenital nonspherocytic hemolytic anemia 6 (2); favism (2)
